Downstream signal transduction
Homo sapiens, miEAA, miRPathDB Reactome mature

microRNAs (30):
- hsa-let-7a-5p
- hsa-miR-105-5p
- hsa-miR-1178-3p
- hsa-miR-1255a
- hsa-miR-1255b-5p
- hsa-miR-126-3p
- hsa-miR-135a-5p
- hsa-miR-140-5p
- hsa-miR-143-3p
- hsa-miR-181a-5p
- hsa-miR-200b-3p
- hsa-miR-200c-3p
- hsa-miR-203a-3p
- hsa-miR-203a-5p
- hsa-miR-214-3p
- hsa-miR-218-1-3p
- hsa-miR-223-3p
- hsa-miR-23b-3p
- hsa-miR-29a-3p
- hsa-miR-29b-3p
- hsa-miR-31-3p
- hsa-miR-3143
- hsa-miR-34a-5p
- hsa-miR-371b-3p
- hsa-miR-429
- hsa-miR-433-3p
- hsa-miR-4632-3p
- hsa-miR-541-5p
- hsa-miR-6744-5p
- hsa-miR-7853-5p
